Organism: Homo sapiens
Source: miEAA, GO Annotations indirect mature

microRNAs (3):
hsa-miR-21-5p hsa-miR-335-5p hsa-miR-7-5p

microRNA set: positive regulation of proteasomal ubiquitin-dependent protein catabolic process involved in cellular response to hypoxia (GO:2000777)
